Organism: Rattus norvegicus
Source: Rat Genome Database disease ontology annotations
Evidence codes: ISO sequence orthology

Genes annotated directly (1):
- Setbp1 (SET binding protein 1): ISO from OMIM; ISO from ClinVar PMID:18414213; ISO from CTD PMID:23222956

Disease: Schinzel-Giedion syndrome
An ectodermal dysplasia characterized by distinctive facial features, hydronephrosis, severe developmental delay, typical skeletal malformations, genital and cardiac anomalies, and increased tumor prevalence that has material basis in heterozygous mutation in the SETBP1 gene on chromosome 18q12.3.
Identifier: DOID:0070509
Synonyms: Schinzel-Giedion midface-retraction syndrome; SGS
Parent terms: is a autosomal dominant disease; is a intellectual disability; is a ectodermal dysplasia; is a Malformed Nails; is a Congenital Hand Deformities; is a Craniofacial Abnormalities
